Organism: Sus scrofa
Source: Gene Ontology annotations
Aspect: biological process
Evidence codes: IEA electronic annotation

Genes annotated directly (1):
- SLC50A1 (solute carrier family 50 member 1): involved in, IEA

Further genes annotated to more specific terms (1):
SLC5A1

GO term: glucoside transport
The directed movement of glucosides into, out of or within a cell, or between cells, by means of some agent such as a transporter or pore. Glucosides are glycosides in which the sugar group is a glucose residue.
Identifier: GO:0042946
Parent terms: is a glycoside transport
Child terms with annotated genes: alpha-glucoside transport (1)
